# astral microtubule organization

Organism: Schizosaccharomyces pombe
Source: Gene Ontology annotations
Aspect: biological process
Evidence codes: IMP mutant phenotype

A process that is carried out at the cellular level which results in the assembly, arrangement of constituent parts, or disassembly of astral microtubules, any of the spindle microtubules that radiate in all directions from the spindle poles.

Genes annotated directly (2):
- alp7 (kinetochore-associated protein Alp7): involved in, IMP PMID:12360293
- gfh1 (gamma tubulin complex GCP4 subunit Gfh1): involved in, IMP PMID:15004232

Further genes annotated to more specific terms (2):
- mto1 (gamma tubulin complex linker Mto1)
- peg1 (CLASP family microtubule-associated protein)

Identifier: GO:0030953
Synonyms: astral microtubule organisation
Parent terms: is a spindle organization; is a cytoplasmic microtubule organization
Child terms with annotated genes: astral microtubule nucleation (1); astral microtubule depolymerization (1)
